hypocholesteremia
Xenopus tropicalis, Alliance of Genome Resources disease annotations

A disease of metabolism characterized by resence of abnormally low (hypo-) levels of cholesterol in the blood (-emia).

Identifier: DOID:0061212
Synonyms: hypocholesterolemia
Parent terms: is a Dyslipidemias
Evidence codes: IEA electronic annotation

Associated genes (1):
- ucp3 (uncoupling protein 3 (mitochondrial, proton carrier)): implicated via orthology, IEA based on UCP3 (Hsa)
